# angiography

Organism: Homo sapiens
Source: Harmonizome dataset GeneRIF Biological Term Annotations
Set type: biological term
Association: gene-biological term associations from literature-supported statements describing functions of genes
Measurement: association by literature curation

Genes (27):
LPA, AR, APOA5, PLA2G7, CYP2C9, ARMS2, MEF2A, ADRB2, SERPINE1, FCGR3B, SHBG, IL1A, NOS3, IL18, ADRB1, TNF, PTGS1, OGN, MMP9, HEXD, ADIPOQ, TNNI3, CST3, GGT1, CRP,
CD14, LCN2
